GO term: transferase activity
Species: Schizosaccharomyces pombe
Database: Gene Ontology annotations
Description: Catalysis of the transfer of a group, e.g. a methyl group, glycosyl group, acyl group, phosphorus-containing, or other groups, from one compound (generally regarded as the donor) to another compound (generally regarded as the acceptor). Transferase is the systematic name for any enzyme of EC class 2.
Identifier: GO:0016740
Parent terms: is a catalytic activity
Child terms with annotated genes: transferase activity, transferring one-carbon groups (107); transketolase or transaldolase activity (3); acyltransferase activity (181); glycosyltransferase activity (90); transferase activity, transferring alkyl or aryl (other than methyl) groups (40); transferase activity, transferring nitrogenous groups (20); transferase activity, transferring phosphorus-containing groups (293); transferase activity, transferring sulphur-containing groups (13); glucanosyltransferase activity (4); microtubule plus end polymerase activity (2); 4-amino-5-hydroxymethyl-2-methylpyrimidine phosphate synthase activity from histidine and PLP (1); tRNA 5-taurinomethyluridine synthase activity (1)
Aspect: molecular function
Further genes annotated only to more specific terms: 732
Evidence codes: IEA electronic annotation

Genes annotated directly: enables, IEA (14):
its8, slm3, tpt1, his3, mpg1, eso1, fas1, met3, mct1, lcb2, tsr3, SPOM_SPAC18B11.09C, hem1, rml2
